GO0043200 response to amino acid stimulus
Homo sapiens, miEAA, miRWalk GO mature

microRNAs (52):
- hsa-miR-744-5p
- hsa-miR-21-5p
- hsa-miR-181b-5p
- hsa-miR-30c-2-3p
- hsa-miR-7-5p
- hsa-miR-145-5p
- hsa-miR-183-5p
- hsa-miR-218-5p
- hsa-miR-378a-3p
- hsa-miR-335-5p
- hsa-miR-99b-5p
- hsa-miR-375-3p
- hsa-miR-30a-5p
- hsa-miR-15a-5p
- hsa-miR-19a-3p
- hsa-miR-372-3p
- hsa-miR-221-3p
- hsa-miR-101-3p
- hsa-miR-19b-3p
- hsa-miR-23a-3p
- hsa-miR-181a-5p
- hsa-miR-25-3p
- hsa-miR-144-3p
- hsa-miR-18a-5p
- hsa-miR-302b-3p
- hsa-miR-1256
- hsa-miR-15b-5p
- hsa-miR-199a-5p
- hsa-let-7e-5p
- hsa-miR-205-5p
- hsa-miR-124-3p
- hsa-miR-138-5p
- hsa-miR-103a-3p
- hsa-miR-99a-5p
- hsa-miR-100-5p
- hsa-miR-423-5p
- hsa-miR-155-5p
- hsa-miR-9-5p
- hsa-miR-17-3p
- hsa-miR-26b-5p
- hsa-miR-615-3p
- hsa-miR-24-3p
- hsa-miR-17-5p
- hsa-miR-16-5p
- hsa-miR-1-3p
- hsa-miR-98-5p
- hsa-miR-26a-5p
- hsa-miR-31-5p
- hsa-miR-132-3p
- hsa-miR-455-3p
- hsa-miR-222-3p
- hsa-miR-18b-5p
